Transcription factor: TBX6 (T-box transcription factor 6)
Species: Homo sapiens
Database: ChEA3 tissue library, retina
Content: genes co-expressed with the factor in samples of this tissue

Co-expressed genes (300):
DNAJC4, PAK6, HIGD2A, FN3K, NLRX1, SMIM1, RENBP, PEX11G, ALDH3B1, BAIAP2L2, TM7SF2, XXBAC-BPG181B23.6, LRRC41, UNC13D, PDK2, CERS1, ZDHHC1, BAIAP2, SPNS1, LMF1, GDF1, TOM1, HLA-U, TREX1, CYP2W1,
TMEM143, FAM178B, AC093787.1, ABCB9, GPR137, PTH, HACL2, FAM151A, TSPAN10, ACY1, SLC29A4, EEFSEC, SEMA4A, CDKN1C, TMEM205, UPK3A, SNTA1, TMEM256, TMEM139, SLC16A8, ST3GAL4, SCAMP3, TPRN, GHDC, G6PC3,
SCARB1, SCT, FIS1, GPR143, LDHAL6EP, TCEA1P3, SULT1A1, LARGE2, TSKU, PIP5K1C, TEX264, CHCHD5, MYG1, NUDT14, BBLN, GPAA1, ABCD1, TMEM141, NDUFB5, USE1, TSC22D4, PRAP1, GSTP1, CLDN3, DCPS,
OCA2, PLCD1, CACFD1, CYP27A1, PYGM, SLC4A2, SELENOW, TRAPPC6A, PSKH1, TMC4, STX8P1, NDUFA3, SCAMP4, RUSF1, TUBB4A, TMEM255A, ASPG, SIRT2, SPATA20, ZNF511-PRAP1, SF3B5, CCDC159, BTC, GSX2, EPHX1,
SSNA1, COQ8B, EEIG1, LRRN2, CPZ, AKR7A2, ACOX2, POLL, SLC5A6, RPL37P15, ATP13A1, SARDH, ALG12, TYR, KLK11, CYB5R2, MEIS3P2, RPL36AP29, MRPS18A, ARAF, LIPE, ALG3, TMEM191B, TNFRSF14, RP11-374M1.9,
CSF1R, XXYAC-YRM2136_A.2, ABC7-42391500H16.4, TMEM120A, AC007325.2, PAK4, TBC1D10B, CYB561D2, DPP7, ZSWIM5P2, SLC45A2, ADAD2, CIC, ZDHHC4, SMARCE1P5, RNF31, VPS18, CRB3, TMEM151A, SLC24A5, DPM2, RGS14, GSTK1, KCNQ4, EEF1DP1,
ITGB4, TMEM125, PGAM2, CBX3P7, MPDU1, LRCOL1, NYX, NTNG1, RAPSN, ENTPD8, FAAH, PIK3R2, ZFPL1, IGFALS, VEGFB, ARMC8P1, GAS2L1P1, CCDC28B, SFRP5, SPNS3, YIPF3, SLC6A8, SERPINF2, IL17RE, CD79B,
CLCN2, AC090505.5, CDHR5, WDR24, TTC38, DEAF1, CLPTM1, NPAS1, ABHD4, B9D1, SCAP, FGFRL1, PRSS33, FAM234A, GAMT, ECHDC3, GSTZ1, MFRP, AC006538.4, CD276, MLST8, FBXW9, AKT2, HDHD3, INPP5K,
ADRA2C, ABHD14B, SAMM50, ERF, ZMYND15, SOSTDC1, PGR, DLK2, ISOC2, DGCR6L, STRA6, TXN2, HDAC11, MPND, NCOR2, CA4, PTK2B, GLMP, ACER1, VILL, GPR78, RP11-744K17.3, HLA-K, C16orf86, WBP1,
RTKN, SOX10, PRMT7, LCN10, SLC19A1, SHBG, TMEM115, AQP11, MICOS13, RAB38, ASPNAT, ABCA2, ECH1, RHBDD3, POMZP3, HSD17B14, COPE, TTLL4, EHD3, NHERF1, ANAPC2, DSC1, RTP4, HBZ, TMEM86A,
RHOBTB2, CYB5D2, BET1L, PRKCQ, FAM53B, AC144568.4, MTMR14, TMEM51, ADCK1, TFEB, OTUB1, RP11-561N12.5, CABCOCO1, PCDHGB5, PCDHGA3, SHISA5, PHYHD1, RLN2, TRAPPC9, SYCN, ACADS, TRIM47, TMEM179B, IFTAP, PCDHGA4,
GPS2P1, ITPKB, TJAP1, NDUFB4, NAGLU, CDH3, AK8, XAB2, IL17RC, CDK18, MTRNR2L4, SERF2, NDUFA8, BSG, AGBL5, ALDH4A1, NCCRP1, TMEM109, PIGO, MMS19, IFNL3P1, PNKD, BABAM2, GOLGA2P8, SLC25A11
